GO term: L-iduronidase activity
Species: Xenopus tropicalis
Database: Gene Ontology annotations
Description: Catalysis of the hydrolysis of alpha-L-iduronosidic linkages in dermatan sulfate. Can also hydrolyze alpha-L-iduronosidic linkages in heparan sulfate.
Identifier: GO:0003940
Parent terms: is a hydrolase activity, hydrolyzing O-glycosyl compounds
Aspect: molecular function
Evidence codes: IBA biological aspect of ancestor

Genes annotated directly (1):
- idua (alpha-L-iduronidase): enables, IBA
